# GO0032863 activation of rac gtpase activity

Organism: Mus musculus
Source: miEAA, miRWalk GO mature

microRNAs (1):
mmu-miR-124-3p
